Organism: Mus musculus
Source: miEAA, NPInter mature

microRNAs (2):
mmu-miR-7239-3p mmu-miR-760-3p

microRNA set: Zbtb16
